# oxidized purine DNA binding

Organism: Rattus norvegicus
Source: Gene Ontology annotations
Aspect: molecular function
Evidence codes: IBA biological aspect of ancestor; IEA electronic annotation; ISO sequence orthology

Binding to a DNA region containing an oxidized purine residue.

Genes annotated directly (7):
- Msh2 (mutS homolog 2): contributes to, ISO
- Msh6 (mutS homolog 6): contributes to, IEA; ISO
- Mutyh (mutY DNA glycosylase): enables, IBA
- Ogg1 (8-oxoguanine DNA glycosylase): enables, ISO
- Recql4 (RecQ like helicase 4): enables, ISO
- Rps3 (ribosomal protein S3): enables, ISO
- Rps3l1 (ribosomal protein S3 like 1): enables, IEA

Shown not to apply (1):
- Msh3 (mutS homolog 3): contributes to, ISO

Further genes annotated to more specific terms (3):
- Wrn (WRN RecQ like helicase)
- Blm (BLM RecQ like helicase)
- Pot1 (protection of telomeres 1)

Identifier: GO:0032357
Synonyms: oxidised purine DNA binding; oxidized purine base DNA binding; oxidized purine nucleobase DNA binding
Parent terms: is a oxidized DNA binding
Child terms with annotated genes: 8-hydroxy-2'-deoxyguanosine DNA binding (3)
